Organism: Danio rerio
Source: FishEnrichr library Phenotype GeneRIF Predicted zscore
Set type: genes predicted for the term from their co-expression with genes already linked to it

Genes (108):
sele, cdh5, akt2, flncb, net1, adgra2, mmp15b, foxc1b, il6st, klf6a, myo1ea, aqp8a.1, plxnb2a.1, prdm5, ahr2, slit3, vgll4b, kdrl, cav1, macf1a, col12a1b, mylk3, kdr, ephb4b, nppb,
hspb7, kank2, kdm6ba, fbn3, cnn2, spry4, tnnt2a, col18a1a, myo18ab, krt8, tgfb3, vclb, epas1b, mmp15a, ccdc80, rhoua, ltbp3, hes1, mvp, cavin1b, msna, smad1, pdgfrb, myh10, lama5,
mmp14b, tbx20, gata5, hmcn2, dusp6, cemip2, gata4, ctsk, gna12a, dpt, angptl2b, nppa, yap1, mmp14a, itgav, piezo1, hapln1a, pard6gb, dysf, flt1, jam3b, egfra, bmp10, acvrl1, myo1cb,
igf2b, jdp2b, mmp2, amotl2a, creb3l2, rock2a, ppp2r3a, lamb1a, plod1a, pdgfra, notch1b, cdh2, foxo4, mcamb, tgfb2, itga5, fn1a, fzd2, lrp5, tnfrsf1a, trpv4, notch2, itgb1a, tgfb1a, slc20a1b,
ehd1b, socs3a, urp1, pkd2, hspa12b, heg1, fn1b, zeb1b

Gene set: ventricular cardiac muscle cell development
